Organism: Homo sapiens
Source: Enrichr library Cancer Cell Line Encyclopedia
Set type: genes highly expressed in a cancer cell line relative to other lines
Resource: https://portals.broadinstitute.org/ccle/home

Genes (232):
A1CF, AAA1, AACS, ABHD12B, ABHD2, ACADS, ACY3, ADAMTS17, AHI1, AIFM3, AKR1C4, ALDH8A1, ALG5, ANKRD40CL, ANKS4B, AOC1, APOBEC1, AQP1, ARHGAP26, ARHGEF15, ASB4, ASCL2, ASPRV1, ATP11A, B3GALT5,
B3GALT5-AS1, B3GAT1-DT, BAAT, BCL2L15, BRME1, BRWD1-AS1, BTBD9, BTN1A1, BTNL3, BYSL, C3orf85, C4BPA, C9orf152, CACNA1E, CALHM3, CCDC54, CCR6, CDK15, CLRN3, CLYBL, CREG2, CXCR1, CXCR3, CYP27A1, CYP2B6,
CYP2C18, CYP4F12, CYP4F2, DGKQ, DLL4, DNAJC3, DPEP1, EPHB2, EPHB6, EPS8L3, ERICH4, ERN2, FAM3B, FAXDC2, FBXO9, FGD5, FGF19, FGF3, FLJ38717, FMO5, FOXP4, FUT6, GALNT9, GJB1, GLIS3-AS1,
GMNC, GPA33, GPR35, GRM8, GUCA1B, HBS1L, HCN1, HDAC4, HGD, HMGCS2, HNF1A, HOXC5, HSPA12A, IFT172, IFT88, IL20RA, IL40, ITPKA, JAKMIP3, KCNK5, KCNV1, KLHL3, KREMEN1, KRT6B, LCK,
LGALS4, LINC00460, LINC00466, LINC02145, LOC100130894, LOC100132234, LOC100190939, LOC100289019, LOC100289255, LOC100505664, LOC100505841, LOC100505989, LOC100506034, LOC100507410, LOC100507537, LOC100509205, LOC113230, LOC150577, LOC154822, LOC200261, LOC283483, LOC388780, LOC400643, LOC402779, LOC643201,
LRCH1, LRRC36, LRRC66, LYZL4, MED20, MGC16025, MICU2, MIR4500HG, MLXIPL, MRPL57, MRPS10, MTFR2, MTIF3, MTRF1, MUC13, MVB12B, MYO15B, NOXO1, NPAP1, NPHS2, OARD1, OR10A3, OXGR1, PADI1, PCK1,
PDZD9, PEX39, PEX7, PHGR1, PIWIL1, PLA2G2A, PLA2G4F, PPP1R1B, PRAP1, PRR9, PRSS1, PRSS3, PRSS3P2, PRSS50, RASSF10, RFK, RNF183, RNF6, S100A5, SACK1B, SAP18, SAYSD1, SCML4, SERPINA4, SFTPA2,
SGK2, SHF, SLC26A9, SLC28A2, SLC35D3, SLC45A3, SLC52A3, SLC5A1, SLC7A8, SMIM2-AS1, SMOC2, SORBS1, SOWAHA, SOX30, SP5, SPATA13, SPRR1A, SSTR1, STYXL2, TBCC, TCF7, TESMIN, TFF3, TGM5, TLCD2,
TLDC2, TMED6, TMEM235, TMEM62, TMPRSS2, TNK2, TNS4, TOMM6, TPPP3, TPRXL, TRERF1, TSPAN32, TSPO2, TTC39B, TUBAL3, UBR2, UBXN10, UGT2A3, UGT2B4, UMODL1, UNC5CL, USH1C, VIL1, VN1R2, WFDC9,
YBX2, ZBTB7C, ZBTB7C-AS2, ZNF154, ZNF69, ZNF750, ZSCAN12P1

Set: COLO205 LARGE INTESTINE
